# mycosis fungoides

Organism: Xenopus tropicalis
Source: Alliance of Genome Resources disease annotations
Evidence codes: IEA electronic annotation

A chronic, malignant T-cell lymphoma of the skin. In the late stages, the LYMPH NODES and viscera are affected.

Associated genes (4):
- clu (clusterin): marker via orthology, IEA based on CLU (Hsa)
- hif1a (hypoxia inducible factor 1 subunit alpha): marker via orthology, IEA based on HIF1A (Hsa)
- mhc2-dab (major histocompatibility complex, class II, DA beta): implicated via orthology, IEA based on HLA-DQB1 (Hsa)
- sod2 (superoxide dismutase 2): marker via orthology, IEA based on SOD2 (Hsa)

Identifier: DOID:8691
Synonyms: MF; mycosis fungoides lymphoma
Parent terms: is a primary cutaneous T-cell non-Hodgkin lymphoma
